# Ganglioside GT1c (d18:0/18:0)

Organism: Homo sapiens
Source: Harmonizome dataset HMDB Metabolites of Enzymes
Set type: metabolite
Association: protein-metabolite associations by manual literature curation
Measurement: association by literature curation

Genes (39):
- B3GALT5 (beta-1,3-galactosyltransferase 5)
- B3GNT5 (UDP-GlcNAc:betaGal beta-1,3-N-acetylglucosaminyltransferase 5)
- CD1A (CD1a molecule)
- CD1B (CD1b molecule)
- CD1C (CD1c molecule)
- CD1D (CD1d molecule)
- CD1E (CD1e molecule)
- CPTP (ceramide-1-phosphate transfer protein)
- GBA2 (glucosylceramidase beta 2)
- GBGT1 (globoside alpha-1,3-N-acetylgalactosaminyltransferase 1 (FORS blood group))
- GLTP (glycolipid transfer protein)
- GLTPD2 (glycolipid transfer protein domain containing 2)
- GM2A (ganglioside GM2 activator)
- GPAA1 (glycosylphosphatidylinositol anchor attachment 1)
- LBP (lipopolysaccharide binding protein)
- NPC2 (NPC intracellular cholesterol transporter 2)
- PIGA (phosphatidylinositol glycan anchor biosynthesis class A)
- PIGB (phosphatidylinositol glycan anchor biosynthesis class B)
- PIGC (phosphatidylinositol glycan anchor biosynthesis class C)
- PIGF (phosphatidylinositol glycan anchor biosynthesis class F)
- PIGG (phosphatidylinositol glycan anchor biosynthesis class G (EMM blood group))
- PIGH (phosphatidylinositol glycan anchor biosynthesis class H)
- PIGK (phosphatidylinositol glycan anchor biosynthesis class K)
- PIGL (phosphatidylinositol glycan anchor biosynthesis class L)
- PIGM (phosphatidylinositol glycan anchor biosynthesis class M)
- PIGN (phosphatidylinositol glycan anchor biosynthesis class N)
- PIGO (phosphatidylinositol glycan anchor biosynthesis class O)
- PIGP (phosphatidylinositol glycan anchor biosynthesis class P)
- PIGQ (phosphatidylinositol glycan anchor biosynthesis class Q)
- PIGS (phosphatidylinositol glycan anchor biosynthesis class S)
- PIGT (phosphatidylinositol glycan anchor biosynthesis class T)
- PIGU (phosphatidylinositol glycan anchor biosynthesis class U)
- PIGV (phosphatidylinositol glycan anchor biosynthesis class V)
- PIGW (phosphatidylinositol glycan anchor biosynthesis class W)
- PIGX (phosphatidylinositol glycan anchor biosynthesis class X)
- PIGY (phosphatidylinositol glycan anchor biosynthesis class Y)
- PIGZ (phosphatidylinositol glycan anchor biosynthesis class Z (Gwada blood group))
- PLEKHA8 (pleckstrin homology domain containing A8)
- PLEKHA8P1 (pleckstrin homology domain containing A8 pseudogene 1)

Link: http://www.hmdb.ca/metabolites/HMDB11995
